Disease: Muscular Atrophy, Spinal, Type II
Species: Homo sapiens
Database: DisGeNET, all sources
UMLS: C0393538
Class: Disease or Syndrome

Score 0.3 or more (4):
- SMN1 (survival of motor neuron 1, telomeric)
- SMN2 (survival of motor neuron 2, centromeric)
- DYNC1H1 (dynein cytoplasmic 1 heavy chain 1)
- NAIP (NLR family apoptosis inhibitory protein)

Score below 0.1, mostly text-mined (2):
CST7, DBNL
